# REACTOME_ZYMOSTENOL_BIOSYNTHESIS_VIA_LATHOSTEROL_KANDUTSCH_RUSSELL_PATHWAY

Organism: Homo sapiens
Source: MSigDB 2026.2.Hs, Reactome pathways

Zymostenol biosynthesis via lathosterol (Kandutsch-Russell pathway)

Members (8):
CYP51A1 DHCR24 HSD17B7 MSMO1 NSDHL SREBF1 SREBF2 TM7SF2

Exact source: R-HSA-6807062
